Transcription factor: ZNF567 (zinc finger protein 567)
Species: Homo sapiens
Database: ChEA3 tissue library, fibroblast
Content: genes co-expressed with the factor in samples of this tissue

Co-expressed genes (300):
IZUMO2, RFX4, AGBL1, RCSD1, MEFV, FLJ42102, FADS6, IZUMO1, ABHD18, AC004953.1, SEC14L6, SCIMP, RP11-365F18.3, ATP1A4, C2orf92, GPR82, C5AR2, ZNF716, CMB9-22P13.1, MTND2P12, MTND4P30, FAM153CP, RP11-390M11.1, CYP4F8, LRRD1,
ARHGEF15, ZNF114, PRR27, SCARF1, CTC-539A10.7, TSLIG3C, PTGR2, PYHIN1, CCDC144CP, SPN, RP11-1016B18.1, CIITA, TLCD3B, SLC36A3, SPATS2, LILRB1, ASB18, AL354828.2, RP11-648O15.1, MYCBPAP, SMIM31, LRRC37A5P, ACBD7, KCNN1, SLC19A3,
GLB1L3, CXCR2, LY9, PNLIPP1, TMPRSS4, PLA2G2C, CATSPERG, AL353898.1, FNBP1P1, RP11-23E10.4, ZNF90, RP11-339B9.1, MILR1, PABPC1P11, CTD-3088G3.8, ZNF430, TEX11, CELP, PDCD6IPP2, CD84, MRPS17, TLR10, CTRC, SLC52A1, SAG,
IKZF3, PIGR, RGS22, ZNF814, C12orf43, PLEKHD1, DNASE1L3, SLC27A5, BEND2, CTD-2521M24.4, SPATA6L, AC073065.3, CYP3A43, ZNF461, RP11-307A17.2, PAEP, PCDHA9, IRAK1BP1, ATF7IP2, SLC60A1, CTD-2651B20.5, RASL10B, GNAI3, RP11-331G2.6, RP11-461G12.2,
FHIT, SYK, RPL30P15, RP11-203F10.6, FMC1, IQANK1, FCAR, GEMIN6, LYZ, CEP76, TNFSF14, VSIG1, TIMM23B, CTD-3214H19.12, TMEM213, TMC4, METTL2B, CCDC198, USP9YP3, NLRP12, ZNF785, DYNLL1P7, CYP8B1, LINC02210, RPS15AP11,
RP11-367G18.2, PCDHB9, UBE2Q2P1, DISP2, PLA2G2D, RPL21P66, HVCN1, ZNF383, ZNF684, TCEAL3, YWHAQP5, C2orf81, GTF2IP7, AC008565.1, IGHVII-30-43, MYL10, TRIM73, RPL21P67, HOGA1, PRDM7, ZNF791, CDH7, GRM7, RP11-515E23.1, CEACAM8,
CFHR1, VWA5B1, ZDHHC24, RPL30P14, BTBD10P1, RP11-270M14.1, RCL1, SREK1IP1, CA5A, ZNF8, TBX6, RPL26P19, KCNE3, FBXL18, RP4-701O16.5, POTEI, RNF212, SULT2A1, LRMDA, HSCB, AC009302.2, AP006285.1, AP006285.2, RP11-169L17.3, NLRC3,
ELOVL7, SYNJ2BP, MRPL47, BDH1, ZNF350, KIR3DX1, ADGRE2, CCDC69, SLFN12L, P2RX3, ZNF490, RP11-346I3.2, CLNK, ZNF620, DNAAF1, ACTR3C, RNF125, DNAH3, AC005281.1, HAP1, CYP2B6, RP11-44D5.1, HAMP, IPO7P2, TRIM56,
TMEM105, CRIPTO3, HMGB1P39, RPL32P3, BBIP1, RP11-506B6.7, EBPL, RP11-153I24.5, EMC3-AS1, ZIM3, ATP5MF, TMEM40, SMPD3, NUDT17, ZNF157, SLC44A4, IGHVII-28-2, SLC4A8, DAND5, RP11-455G16.1, TMEM145, MT-CYB, VAV1, SIM2, ILDR1,
SOX7, GABRG3, RASSF9, NCR1, PPEF1, SH2D3A, DYDC1, BNIPL, CA14, THAP3, FBXO16, MAST1, SYT5, TRMT10B, SLC25A33, GMEB1, CTD-2550O8.5, TMEM191C, LYRM2, DIRAS2, LAIR1, FAM227B, FUT9, FBXO27, ITK,
HACE1, RASGRP3, SGSM1, CCDC200, LA16C-431H6.6, GIMAP2, RWDD4P1, PLIN5, CYP1A2, FAM227A, IL2RG, DUOX1, UNC13C, ZNF850, NMUR1, STAP2, TOMM7, TSEN2, AC090154.1, QTRT2, ELOCP33, CDHR4, RPS6KA5, MRPS31P5, PAFAH1B3,
ZNF595, RP11-680E19.1, SDS, CTD-2090I13.3, CHST12, FLT3LG, FFAR4, AC004824.1, AC004824.2, ZNF674, INGX, ZRANB3, TCF23, AC005086.2, CACNG8, ZNF713, AL645728.1, ASZ1, CCDC27, RP11-864N7.2, TTC22, RP11-111M22.2, TRIM58, C5AR1, CEACAM22P
